# negative regulation of glial cell proliferation

Organism: Rattus norvegicus
Source: Gene Ontology annotations
Aspect: biological process
Evidence codes: IDA direct assay; IEA electronic annotation; IMP mutant phenotype; ISO sequence orthology; ISS sequence or structural similarity

Any process that stops or decreases the rate or extent of glial cell proliferation.

Genes annotated directly (17):
- Abcc8 (ATP binding cassette subfamily C member 8): involved in, IMP PMID:23149556
- Adcyap1 (adenylate cyclase activating polypeptide 1): involved in, IDA PMID:15870074
- Cdkn2b (cyclin-dependent kinase inhibitor 2B): involved in, IMP PMID:26526028
- Cysltr2 (cysteinyl leukotriene receptor 2): involved in, IMP PMID:17910051
- Dicer1 (dicer 1 ribonuclease III): acts upstream of or within, ISO
- Hes1 (hes family bHLH transcription factor 1): involved in, ISS; IEA; ISO
- Idh2 (isocitrate dehydrogenase (NADP(+)) 2): involved in, IMP PMID:21641335
- Iglon5 (IgLON family member 5): involved in, IEA
- Mfn2 (mitofusin 2): involved in, IMP PMID:25017825
- Mir146a (microRNA 146a): involved in, ISO
- Negr1 (neuronal growth regulator 1): involved in, IDA PMID:22374746
- Notch1 (notch receptor 1): involved in, ISS; IEA; ISO
- Ntm (neurotrimin): involved in, IDA PMID:22374746; IEA
- Opcml (opioid binding protein/cell adhesion molecule-like): involved in, IDA PMID:22374746; IEA
- Ptn (pleiotrophin): involved in, IMP PMID:17881084
- Sox11 (SRY-box transcription factor 11): involved in, ISS; IEA; ISO
- Tspo (translocator protein): involved in, IDA PMID:14678758

Further genes annotated to more specific terms (7):
- Ascl2 (achaete-scute family bHLH transcription factor 2)
- Mir182 (microRNA 182)
- Rnf10 (ring finger protein 10)
- Fas (Fas cell surface death receptor)
- Sox10 (SRY-box transcription factor 10)
- Cers2 (ceramide synthase 2)
- Ski (Ski proto-oncogene)

Identifier: GO:0060253
Parent terms: is a negative regulation of cell population proliferation; is a negative regulation of gliogenesis; is a regulation of glial cell proliferation
Regulates: negatively regulates glial cell proliferation
Child terms with annotated genes: negative regulation of Schwann cell proliferation (8)
